dimeric IgA immunoglobulin complex
Sus scrofa, Gene Ontology annotations

A protein complex composed of two monomeric IgA immunoglobulin complexes linked through both direct disulfide bonds and through a disulfide binded monomer of J chain acting as a bridge. Each IgA monomer consists of two identical immunoglobulin heavy chains of an IgA isotype and two identical immunoglobulin light chains, held together by disulfide bonds. Dimeric IgA is sometimes complexed additionally with secretory component, and present in the extracellular space, in mucosal areas or other tissues, or circulating in the blood or lymph.

Identifier: GO:0071750
Synonyms: dimeric IgA antibody
Parent terms: is a polymeric IgA immunoglobulin complex
Child terms with annotated genes: secretory dimeric IgA immunoglobulin complex (1)
Aspect: cellular component
Evidence codes: IEA electronic annotation

Genes annotated directly (1):
- JCHAIN (joining chain of multimeric IgA and IgM): part of, IEA
